NEUROD1 (neuronal differentiation 1)
Homo sapiens, ChEA3 tissue library, endocrine glands

Content: genes co-expressed with the factor in samples of this tissue

Co-expressed genes (300):
ZNF280B, INPP5F, SLC24A2, MRPS23, ZC3H8, RNF152, SLC13A5, PTGR3, SIX3, SOX11, RP11-154D6.2, PAQR8, ZNF333, RP11-628J14.1, DAAM1, METTL2A, C5orf63, LRRC69, ZNF3, NOVA1, PRRT2, EFR3B, ARID3A, NEUROD2, RP11-179A10.2,
SHOX, CRB1, CYCSP44, MTCO3P4, RP11-348M3.6, RP11-485B17.12, RP11-75N20.2, RP11-796L2.1, OR4C11, HMGN1P32, LLNLF-191E4.2, MTND2P25, AC005609.2, DEFB108D, OR5AC2, PAXBP1P1, PGAM1P13, RCC2P2, RP1-300I2.3, RP11-167H9.1, RP11-350G8.4, RP11-402G3.6, RP11-402P6.6, RP11-432M8.14, RP13-34L8.7,
RP13-359K18.1, SLC2A13P1, FTLP18, KRTAP19-4, OR4C50P, MARK2P10, RARRES2P8, RP11-529A4.16, RP11-630H24.4, OR10AG1, OR4S1, RP3-437C15.2, RP1-202I21.3, RP11-108M12.2, ABC12-47043100G14.2, ABC8-43014700C16.1, ABHD17AP7, AC005042.1, AC005626.3, AC005794.1, AC006070.12, AC006133.3, AC006160.8, AC006328.1, AC006335.10,
AC006335.6, AC006366.3, AC006390.4, AC006445.1, AC006499.9, AC006989.2, AC007115.3, AC007322.1, AC007322.5, AC007322.7, AC007742.3, AC007967.2, AC007967.4, AC008622.1, AC008641.1, AC008834.2, AC009121.1, LINC03052, AC009491.2, AC009892.2, AC009947.2, AC009963.4, AC009969.1, AC010086.5, AC010141.6,
AC010141.8, AC010154.2, AC010492.4, AC010518.2, AC010518.3, AC011380.1, AC012005.2, AC012306.2, AC012363.1, AC015818.6, AC016734.1, AC017019.1, AC018902.1, AC022210.1, AC026449.1, AC055866.1, AC063956.1, AC063956.2, AC069499.1, AC073130.2, AC078974.2, AC087499.8, AC087651.1, AC087651.2, AC091304.1,
AC092601.1, AC092628.3, AC097463.2, AC098784.1, AC103563.6, AC104581.1, AC105009.1, AC114755.2, AC126407.1, AC127391.3, AC133104.2, AC137675.1, AF196972.10, AF228730.5, AF254982.2, AL049872.1, AL133475.1, AL135842.1, AL138751.1, AL158839.1, AL162426.1, AL353997.11, AL356135.1, AL645922.1, AP000457.2,
AP000567.27, AP001506.1, AP001888.1, AP006294.2, BPY2, BPY2B, BPY2C, BPY2DP, BTG4P1, BX682235.1, CCND3P2, CDRT15P2, CDY10P, CDY15P, CDY17P, CDY18P, CDY19P, CDY1B, CDY20P, CDY22P, CDY2B, CDY3P, CDY5P, CDY8P, CDY9P,
CH17-184J24.2, CH17-184J24.3, CH17-184J24.4, CH17-184J24.5, CH17-220P3.1, CH17-220P3.2, CH17-220P3.3, CH17-223I5.10, CH17-223I5.7, COL11A2P1, COX5BP8, CR753845.1, CR759815.1, CR847794.1, CRIP1P1, CRYGGP, CST12P, CST2P1, CST9LP1, CT476828.1, CT476828.10, CT476828.12, CT476828.13, CT476828.14, CT476828.15,
CT476828.16, CT476828.17, CT476828.18, CT476828.19, CT476828.2, CT476828.23, CT476828.24, CT476828.25, CT476828.3, CT476828.4, CT476828.6, CT476828.7, CT476828.8, CT476828.9, CT47A10, CT47A2, CT47A3, CT47A4, CT47A5, CT47A8, CT47A9, CTB-23I7.2, CTC-258N23.3, CTC-394G3.2, CTC-550B14.10,
CTD-2031P19.4, CTD-2054H24.1, CTD-2057D4.2, CTD-2060F24.1, CTD-2132H18.3, CTD-2194M22.1, CTD-2230M5.1, CTD-2331H12.9, CTD-2358C21.2, CTD-2538G9.3, CTD-2616J11.15, CTD-3073N11.7, CTD-3216D2.4, CYCSP12, CYCSP42, CYCSP46, CYP2C56P, CYP3A137P, CYP3A54P, DASS-23B5.2, DEFB104A, DEFB104B, DEFB105B, DEFB106B, DEFB113,
DEFB114, DLGAP5P1, DNAJC19P2, DNAJC19P3, DUX4L1, DUX4L2, DUX4L3, DBET, DUX4L5, DUX4L6, FGFR1OP2P1, FKBP4P8, GAPDHP17, GEMIN2P1, GNG5P1, GPM6BP1, GPM6BP2, GS1-309P15.3, GS1-388B5.6, GS1-388B5.8, GU182338.2, GU182339.6, GU182343.5, GU182352.6, GU182353.5,
GU182354.3, GU182354.5, GU182355.5, GU182357.5, GU182358.3, GU182360.3, HCG19P, HIGD1AP15, HLA-DQB3, HLA-N, HMGA1P6, HMGB1P22, HPRT1P3, HSFY5P, HSFY6P, HSFY7P, HSFY8P, HSPE1P24, IGHD1-1, IGHD1-14, IGHD1-20, IGHD1-26, IGHD1-7, IGHD1OR15-1A, IGHD1OR15-1B
